GO term: protein targeting
Species: Escherichia coli K-12
Database: Gene Ontology annotations
Description: The process of targeting specific proteins to particular regions of the cell, typically membrane-bounded subcellular organelles. Usually requires an organelle specific protein sequence motif.
Identifier: GO:0006605
Parent terms: is a establishment of protein localization
Child terms with annotated genes: protein targeting to membrane (6); protein targeting to ER (5)
Aspect: biological process
Evidence codes: IBA biological aspect of ancestor; IEA electronic annotation; IMP mutant phenotype

Genes annotated directly (3):
- secA (protein translocation ATPase): acts upstream of or within, IMP PMID:6279567 | involved in, IEA
- ftsY (signal recognition particle receptor): involved in, IBA
- secB (protein export chaperone SecB): acts upstream of or within, IMP PMID:6403503

Genes annotated directly: involved in, IEA (5):
fliR, secD, secE, secF, secY

Further genes annotated to more specific terms (2):
- ffh (signal recognition particle protein component)
- secG (Sec translocon subunit SecG)
